microRNA set: PTS
Species: Homo sapiens
Database: miEAA, NPInter mature

microRNAs (41):
- hsa-miR-200a-3p
- hsa-miR-656-3p
- hsa-miR-194-5p
- hsa-miR-302a-3p
- hsa-miR-30e-3p
- hsa-miR-3117-3p
- hsa-miR-30a-3p
- hsa-miR-1912-3p
- hsa-miR-125b-2-3p
- hsa-miR-3121-3p
- hsa-miR-410-3p
- hsa-miR-556-3p
- hsa-miR-205-3p
- hsa-miR-200b-3p
- hsa-miR-381-3p
- hsa-miR-132-3p
- hsa-miR-508-3p
- hsa-miR-1265
- hsa-miR-4328
- hsa-miR-32-3p
- hsa-miR-550a-3p
- hsa-miR-3179
- hsa-miR-4282
- hsa-miR-651-5p
- hsa-miR-300
- hsa-miR-30d-3p
- hsa-miR-513a-3p
- hsa-miR-520a-3p
- hsa-miR-638
- hsa-miR-33a-3p
- hsa-miR-193a-3p
- hsa-miR-600
- hsa-miR-3171
- hsa-miR-151a-3p
- hsa-miR-552-3p
- hsa-miR-200c-3p
- hsa-miR-525-3p
- hsa-miR-335-3p
- hsa-miR-505-3p
- hsa-miR-105-3p
- hsa-miR-561-3p
